# response to paraquat

Organism: Escherichia coli K-12
Source: Gene Ontology annotations
Aspect: biological process
Evidence codes: IEP expression pattern

Any process that results in a change in state or activity of a cell or an organism (in terms of movement, secretion, enzyme production, gene expression, etc.) as a result of a paraquat stimulus.

Genes annotated directly (2):
- mdtG (efflux pump MdtG): involved in, IEP PMID:20008776
- ybjC (DUF1418 domain-containing protein YbjC): acts upstream of or within, IEP PMID:11741843

Identifier: GO:1901562
Parent terms: is a response to chemical
